Organism: Caenorhabditis elegans
Source: WormBase phenotype annotations

Genes whose perturbation gives this phenotype (5):
- dpy-20 (Protein dumpy-20): (allele) WB:WBVar00054222; (allele) WB:WBVar00054242; (allele) WB:WBVar00143888; 3 more
- sma-8: (allele) WBPaper00000914
- sma-1 (Spectrin beta chain): (allele) WBPaper00005858; (allele) WB:WBVar00142924
- mor-2: (allele) WB:WBVar00143764; (allele) WB:WBVar00144484
- mor-1: (allele) WB:WBVar00143721

Phenotype: nose rounded
The extreme anterior part of the body appears blunted in shape.
Identifier: WBPhenotype:0000322
Parent terms: is a nose morphology variant
